Organism: Mus musculus
Source: Gene Ontology annotations
Aspect: biological process
Evidence codes: IBA biological aspect of ancestor; IDA direct assay; IMP mutant phenotype

Genes annotated directly (4):
- Akirin1 (akirin 1): involved in, IMP PMID:19406121; IBA
- Anxa1 (annexin A1): involved in, IDA PMID:23144744
- Bin3 (bridging integrator 3): acts upstream of or within, IMP (occurs in muscle cell) PMID:23872330
- Mstn (myostatin): involved in, IMP PMID:19406121

GO term: myoblast migration involved in skeletal muscle regeneration
The process in which a myoblast migrates along an entire fiber to the site of injury. A myoblast is a mononucleate cell type that, by fusion with other myoblasts, gives rise to the myotubes that eventually develop into skeletal muscle fibers.
Identifier: GO:0014839
Parent terms: is a myoblast migration; part of skeletal muscle tissue regeneration
